Organism: Gallus gallus
Source: Gene Ontology annotations
Aspect: biological process
Evidence codes: IEA electronic annotation

Genes annotated directly: involved in, IEA (4):
DCP2, DKC1, EXOSC10, PARN

Further genes annotated to more specific terms (2):
CCT4, CCT2

GO term: regulation of telomerase RNA localization to Cajal body
Any process that modulates the frequency, rate or extent of telomerase RNA localization to Cajal body.
Identifier: GO:1904872
Parent terms: is a regulation of localization
Regulates: regulates telomerase RNA localization to Cajal body
Child terms with annotated genes: positive regulation of telomerase RNA localization to Cajal body (3)
